Set: 18006812-TableS4
Species: Homo sapiens
Database: Harmonizome dataset GeneSigDB Published Gene Signatures
Study: PMID:18006812
Link: http://genesigdb.org/genesigdb/signaturedetail.jsp?signatureId=18006812-TableS4
Set type: PubMedID
Association: gene-PubMedID associations by PubMedID of publication reporting gene signature
Measurement: association by data aggregation

Genes (71):
- SLC35G6 (solute carrier family 35 member G6)
- HYCC1 (hyccin PI4KA lipid kinase complex subunit 1)
- NFIA (nuclear factor I A)
- SNCAIP (synuclein alpha interacting protein)
- MCF2L (MCF.2 cell line derived transforming sequence like)
- PLCXD3 (phosphatidylinositol specific phospholipase C X domain containing 3)
- CADM3 (cell adhesion molecule 3)
- GATM (glycine amidinotransferase)
- NR2F2 (nuclear receptor subfamily 2 group F member 2)
- LIFR (LIF receptor subunit alpha)
- ACHE (acetylcholinesterase (Yt blood group))
- TUBB4A (tubulin beta 4A class IVa)
- BMS1P1 (BMS1 pseudogene 1)
- NEURL1B (neuralized E3 ubiquitin protein ligase 1B)
- ARRDC4 (arrestin domain containing 4)
- EGFLAM (EGF like, fibronectin type III and laminin G domains)
- ATF3 (activating transcription factor 3)
- AGAP5 (ArfGAP with GTPase domain, ankyrin repeat and PH domain 5)
- RPS17P5 (ribosomal protein S17 pseudogene 5)
- RAMP3 (receptor activity modifying protein 3)
- EP300 (EP300 lysine acetyltransferase)
- ABLIM2 (actin binding LIM protein family member 2)
- OLFM1 (olfactomedin 1)
- SHOX2 (SHOX homeobox 2)
- C18orf54 (chromosome 18 open reading frame 54)
- SERPINA3 (serpin family A member 3)
- DSP (desmoplakin)
- ITIH5 (inter-alpha-trypsin inhibitor heavy chain 5)
- CTR9 (CTR9 component of Paf1/RNA polymerase II complex)
- CBLN3 (cerebellin 3 precursor)
- WASF2 (WASP family member 2)
- ABCC3 (ATP binding cassette subfamily C member 3)
- FGF11 (fibroblast growth factor 11)
- IGDCC4 (immunoglobulin superfamily DCC subclass member 4)
- FLT4 (fms related receptor tyrosine kinase 4)
- GLB1L (galactosidase beta 1 like)
- ATN1 (atrophin 1)
- SOX8 (SRY-box transcription factor 8)
- EFHD1 (EF-hand domain family member D1)
- EN1 (engrailed homeobox 1)
- FYCO1 (FYVE and coiled-coil domain autophagy adaptor 1)
- KRT82 (keratin 82)
- DES (desmin)
- MTARC2 (mitochondrial amidoxime reducing component 2)
- TTLL4 (tubulin tyrosine ligase like 4)
- PDE6G (phosphodiesterase 6G)
- MERTK (MER proto-oncogene, tyrosine kinase)
- MINK1 (misshapen like kinase 1)
- FOXF2 (forkhead box F2)
- C1QTNF1 (C1q and TNF related 1)
- TNS2 (tensin 2)
- C1RL (complement C1r subcomponent like)
- EDN1 (endothelin 1)
- MEDAG (mesenteric estrogen dependent adipogenesis)
- SNAP91 (synaptosome associated protein 91)
- HSPB6 (heat shock protein family B (small) member 6)
- ALDH1A2 (aldehyde dehydrogenase 1 family member A2)
- PRR12 (proline rich 12)
- TP53 (tumor protein p53)
- SRSF6 (serine and arginine rich splicing factor 6)
- COL27A1 (collagen type XXVII alpha 1 chain)
- C2CD2 (C2 calcium dependent domain containing 2)
- EDNRB (endothelin receptor type B)
- CLK1 (CDC like kinase 1)
- PDP2 (pyruvate dehydrogenase phosphatase catalytic subunit 2)
- DAAM2 (dishevelled associated activator of morphogenesis 2)
- DNM1 (dynamin 1)
- COL8A2 (collagen type VIII alpha 2 chain)
- TNS1 (tensin 1)
- RNF125 (ring finger protein 125)
- MT3 (metallothionein 3)
